Phenotype: Periventricular heterotopia
Organism: Homo sapiens
Source: Human Phenotype Ontology gene annotations
A form of gray matter heterotopia were the mislocalized gray matter is typically located periventricularly, also sometimes called subependymal heterotopia. Periventricular means beside the ventricles. This is by far the most common location for heterotopia. Subependymal heterotopia present in a wide array of variations. There can be a small single node or a large number of nodes, can exist on either or both sides of the brain at any point along the higher ventricle margins, can be small or large, single or multiple, and can form a small node or a large wavy or curved mass.
Identifier: HP:0007165
Synonyms: Periventricular gray matter heterotopia; Periventricular grey matter heterotopia; Periventricular neuronal heterotopia; Subependymal gray matter heterotopia; Subependymal grey matter heterotopia; Subependymal neuronal heterotopia
Parent terms: is a Gray matter heterotopia
Child terms with annotated genes: Periventricular nodular heterotopia (19); Periventricular laminar heterotopia (1); Periventricular ribbonlike heterotopia (1)

Genes with this phenotype in their diseases (32):
- ALDH6A1 (aldehyde dehydrogenase 6 family member A1): methylmalonate semialdehyde dehydrogenase deficiency (OMIM:614105, 1/1)
- ANKRD11 (ankyrin repeat domain 11): 16q24.3 microdeletion syndrome (ORPHA:261250, frequent)
- ARF1 (ARF GTPase 1): Periventricular nodular heterotopia (ORPHA:98892, frequent)
- ARFGEF2 (ARF guanine nucleotide exchange factor 2): Periventricular nodular heterotopia (ORPHA:98892, frequent); periventricular heterotopia with microcephaly, autosomal recessive (OMIM:608097)
- C2CD3 (C2 domain containing 3 centriole elongation regulator): Orofaciodigital syndrome type 14 (ORPHA:434179, frequent); orofaciodigital syndrome type 14 (OMIM:615948)
- CDH2 (cadherin 2): agenesis of corpus callosum, cardiac, ocular, and genital syndrome (OMIM:618929, 4/9)
- CSF1R (colony stimulating factor 1 receptor): brain abnormalities, neurodegeneration, and dysosteosclerosis (OMIM:618476)
- CSGALNACT1 (chondroitin sulfate N-acetylgalactosaminyltransferase 1): skeletal dysplasia, mild, with joint laxity and advanced bone age (OMIM:618870, 1/2)
- DHCR7 (7-dehydrocholesterol reductase): Smith-Lemli-Opitz syndrome (OMIM:270400)
- DHX16 (DEAH-box helicase 16): neuromuscular disease and ocular or auditory anomalies with or without seizures (OMIM:618733)
- DOT1L (DOT1 like histone lysine methyltransferase): Nil-Deshwar neurodevelopmental syndrome (OMIM:621265, 1/8)
- ERMARD (ER membrane associated RNA degradation): Periventricular nodular heterotopia (ORPHA:98892, frequent); 6q terminal deletion syndrome (ORPHA:75857, very frequent)
- FLNA (filamin A): Periventricular nodular heterotopia (ORPHA:98892, frequent)
- FMR1 (fragile X messenger ribonucleoprotein 1): fragile X syndrome (OMIM:300624)
- KAT6B (lysine acetyltransferase 6B): genitopatellar syndrome (OMIM:606170)
- KAT8 (lysine acetyltransferase 8): Li-Ghorbani-Weisz-Hubshman syndrome (OMIM:618974, 3/9)
- KATNB1 (katanin regulatory subunit B1): lissencephaly 6 with microcephaly (OMIM:616212, 1/4)
- MAN1B1 (mannosidase alpha class 1B member 1): MAN1B1-CDG (ORPHA:397941, very rare)
- MAP1B (microtubule associated protein 1B): Periventricular nodular heterotopia (ORPHA:98892, frequent)
- MAST1 (microtubule associated serine/threonine kinase 1): mega-corpus-callosum syndrome with cerebellar hypoplasia and cortical malformations (OMIM:618273, 1/6)
- NEDD4L (NEDD4 like E3 ubiquitin protein ligase): Periventricular nodular heterotopia (ORPHA:98892, frequent)
- NRCAM (neuronal cell adhesion molecule): neurodevelopmental disorder with neuromuscular and skeletal abnormalities (OMIM:619833, 1/9)
- PDHB (pyruvate dehydrogenase E1 subunit beta): Pyruvate dehydrogenase E1-beta deficiency (ORPHA:255138, occasional)
- PLCH1 (phospholipase C eta 1): holoprosencephaly 14 (OMIM:619895, 1/4)
- PLK4 (polo like kinase 4): microcephaly and chorioretinopathy 2 (OMIM:616171, 1/7)
- RNU4-2 (RNA, U4 small nuclear 2): neurodevelopmental disorder with hypotonia, brain anomalies, distinctive facies, and absent language (OMIM:620851, 2/6)
- RTTN (rotatin): Microcephalic cortical malformations-short stature due to RTTN deficiency (ORPHA:468631, occasional)
- SLC25A24 (solute carrier family 25 member 24): Fontaine progeroid syndrome (OMIM:612289, 1/3)
- SNAPIN (SNAP associated protein): neurodevelopmental disorder with structural brain abnormalities and craniofacial abnormalities (OMIM:621393, 1/1)
- TCP1 (t-complex 1): intellectual developmental disorder with polymicrogyria and seizures (OMIM:621021, 1/1)
- TMTC3 (transmembrane O-mannosyltransferase targeting cadherins 3): Periventricular nodular heterotopia (ORPHA:98892, frequent)
- ZEB2 (zinc finger E-box binding homeobox 2): Mowat-Wilson syndrome due to monosomy 2q22 (ORPHA:261537, very rare); Mowat-Wilson syndrome due to a ZEB2 point mutation (ORPHA:261552, very rare)

Further genes annotated to more specific terms (13):
ADGRL1, APC2, CPLANE1, DCHS1, FAT4, INTS8, MSL2, PRORP, TUBA1A, VPS35L, ZMIZ1, ZNF292, ZSWIM6
